FOXI1 (forkhead box I1)
Homo sapiens, ChEA3 tissue library, brain

Content: genes co-expressed with the factor in samples of this tissue

Co-expressed genes (300):
ZG16B LALBA SCGB3A1 MB CLCA2 AC234582.1 MAGEB4 CLDN3 MGP PI3 AMY1C CD5L TACSTD2 SPDEF IL22RA2 LAD1 DNM1P33 CLDN4 ARSH CALML5 GRB7 ELF5 ALDH3B2 MTND5P10 MAGEB1
MUC15 RP11-30M20.1 C1orf116 FAM3D RBBP8NL EHF RP13-75G22.1 AARD RP11-759L5.2 ENTPD2 SLPI RP11-411B10.5 RAB25 LARGE2 PRSS21 NECTIN4 RP11-560G2.2 KRT6B S100A8 FXYD6P1 KCNN4 PRSS8 KRTAP5-10 CLDN7 RP11-543E8.2
CRACR2B RP1-172H20.4 PRR15L HOXC11 S100A14 CLDN23 PPY2P MUC1 LSP1 SLC13A2 EPCAM RP11-451F20.1 SCGB1D2 ELAPOR1 KIF12 TRIM29 RP11-492C2.1 TRPV6 ST14 NPEPPS PRPS1L1 MTCL1P1 CAPZA3 RP4-724P12.1 B3GNT3
FABP3P2 OR7E1P GAPDHP65 ATP5F1BP1 RP1-192P9.1 ASNSP6 CAMP S100A9 THRSP SLC28A3 RPS3AP24 NECTIN4-AS1 YWHABP1 CYB5R2 FOXC1 KRT81 NUCLEOLINP2 THAP12P6 TFCP2L1 RP4-635A23.4 MEP1A GAPDHP63 STAC2 RP11-636N17.1 ERCC8
RP13-347D8.1 MUC5B CLDN8 NPC1L1 KRTAP5-8 GREP1 RP11-467N20.7 ELF3 KRTAP4-16 RNF126P1 RP5-972B16.2 ESRP1 RP11-109P14.8 PERP THAP12P4 RP11-250H24.2 CD24 CD164L2 RP5-934G17.6 TECRP2 NECAP1P1 TC2N AC083862.6 RPSAP28 RRBP1
F11R RP11-573D15.1 EEF1A1P27 APOOP5 OR8G5 NPM1P10 RPSAP25 TJP3 PDZK1IP1 RP11-267N12.2 KRT19 SPINT1 VDAC1P10 CREG1 MTNR1A MTCO1P12 S100A1 KDELR2 RP5-837J1.1 ABCD1 RIBC2 ZFYVE9P1 CTA-714B7.4 SQOR TYRO3P
GOLGA2P8 HOXC10 RPS15AP25 AZGP1 RP1-101G11.2 OVOL1 CSF3R SECTM1 MFSD6L AC108039.1 DSC2 CITED4 IL34 ATP5F1AP7 KDF1 PRAME PGAM1P2 PTGS2 CAPS SELENBP1 RP11-524L6.2 AC005019.2 PRSS27 RP11-459D22.1 CH17-260O16.1
STAT5A PPP1R1B ERBB3 ZBTB7B KRTCAP3 COX5BP1 GALNT3 GAPDHP51 ABCE1 HSP90AA6P HSPA1L VDAC1P3 GJC3 S100A11 POLR1G ZNF90P2 CDK5P1 RPS23P7 SCGB2A1 ESRP2 ADAM15 QSOX1 DOCK2 TNNC1 PNLIPP1
CBLC A3GALT2 ATP5PBP7 PRSS22 PRKAR1AP1 SAXO2 SNURF RPSAP31 AP1B1P2 AC017079.3 NPY1R TBC1D3E TLX1 RP11-480I12.2 MTCO1P35 RORC RP13-644M16.5 RP11-746M1.8 PLA2R1 HDGF ATP2A3 UBL7 PEBP1P2 TDRD5 AL592183.1
RP11-168J18.6 NDUFV3 HNRNPA1P50 EPS8L2 HSP90AB6P ATP1A4 IPPKP1 AKR1C1 DLGAP3 AL049829.1 HNRNPA1P38 PURB TRPM8 CT83 RCSD1 PKP3 MTRNR2L13 HAPLN3 NPM1P12 EFNA1 HPRT1P2 KRT7 MDFI XYLT1 KRT8P8
ARF1 GS1-590J6.2 ARL2BPP2 PLEKHA6 SLC34A3 RHOV ARHGEF5 ASS1P6 RP11-343B5.1 SMARCD2 RP11-347C18.1 RP11-585F1.8 CH507-9B2.2 PPP1R13L KLK8 TUBB4AP1 VTCN1 RP1-146I3.1 LRRC3C FRG1DP TM4SF1 RP11-544M22.3 SDC4 RP11-388B24.4 RP11-215P8.1
PKMP1 SERTAD4 MACC1 RP11-635N19.2 PPP2R5A STXBP2 AP1M2 ASS1 CTAGE4 EIF3B CLCNKA IRF6 GON4L FXYD3 TNFSF18 PRSS30P IMPDH1P4 B3GAT3P1 PSAT1P2 SIX2 CYP2W1 RPL29P24 PKMP2 ATP6V1E1P1 TAS2R2
